otofaciocervical syndrome 2
Homo sapiens, GenCC gene-disease validity submissions

Identifier: MONDO:0014254

Genes (1):
- PAX1 (paired box 1): limited (autosomal dominant, Ambry Genetics); definitive (autosomal recessive, ClinGen) PMID:2453291 PMID:8565834; strong (autosomal recessive, Labcorp Genetics (formerly Invitae)) PMID:1889089 PMID:12774041; strong (autosomal recessive, G2P) PMID:23851939 PMID:28657137; 2 more
